# Chronic Traumatic Encephalopathy

Organism: Homo sapiens
Source: DisGeNET, all sources
Class: Disease or Syndrome

Score below 0.1, mostly text-mined (12):
MAPT, TARDBP, APOE, CSF2, LAMC2, NEFL, NOS3, RPS27A, CCL11, THBS1, UBC, TMEM106B

UMLS: C4082769
